Organism: Drosophila melanogaster
Source: FlyEnrichr library GO Biological Process GeneRIF
Set type: genes linked to the term through PubMed papers that mention both

Genes (14):
- ds (dachsous)
- Cdk4 (Cyclin-dependent kinase 4)
- pn (prune)
- CycD (Cyclin D)
- DJ-1alpha (DJ-1alpha)
- Thor (thor)
- Hnf4 (Hepatocyte nuclear factor 4)
- Fer2 (48 related 2)
- mod(mdg4) (modifier of mdg4)
- Kdm5 (Lysine demethylase 5)
- foxo (forkhead box, sub-group O)
- TFAM (mitochondrial transcription factor A)
- Idh (Isocitrate dehydrogenase)
- Dref (DNA replication-related element factor)

Gene list: regulation of mitochondrial transcription (GO:1903108)
